MP:0010169 decreased CD4-positive, CD25-positive, alpha-beta regulatory T cell number
Mus musculus, Enrichr library MGI Mammalian Phenotype 2017

Set type: genes associated with a phenotype

Genes (21):
- Adamts19 (ADAM metallopeptidase with thrombospondin type 1 motif 19)
- Arhgef1 (Rho guanine nucleotide exchange factor 1)
- Bach2 (BTB and CNC homology, basic leucine zipper transcription factor 2)
- Batf (basic leucine zipper transcription factor, ATF-like)
- Cdkal1 (CDK5 regulatory subunit associated protein 1-like 1)
- Cnot4 (CCR4-NOT transcription complex, subunit 4)
- Ddah1 (dimethylarginine dimethylaminohydrolase 1)
- Denr (density-regulated protein)
- Elmo1 (engulfment and cell motility 1)
- Foxp3 (forkhead box P3)
- Gimap6 (GTPase, IMAP family member 6)
- Gmds (GDP-mannose 4, 6-dehydratase)
- Ifnlr1 (interferon lambda receptor 1)
- Irf5 (interferon regulatory factor 5)
- Isg20 (interferon-stimulated protein)
- Pclaf (PCNA clamp associated factor)
- Plscr2 (phospholipid scramblase 2)
- Polb (polymerase (DNA directed), beta)
- Slc38a2 (solute carrier family 38, member 2)
- ZNF266
- ZNF565
